GO term: Golgi vesicle transport
Species: Candidozyma auris
Database: Gene Ontology annotations
Description: The directed movement of substances into, out of or within the Golgi apparatus, mediated by vesicles.
Identifier: GO:0048193
Parent terms: is a vesicle-mediated transport
Child terms with annotated genes: endoplasmic reticulum to Golgi vesicle-mediated transport (20); retrograde vesicle-mediated transport, Golgi to endoplasmic reticulum (5); intra-Golgi vesicle-mediated transport (5); post-Golgi vesicle-mediated transport (4); vesicle fusion with Golgi apparatus (2)
Aspect: biological process
Evidence codes: IEA electronic annotation

Genes annotated directly: acts upstream of or within, IEA (7):
- B9J08_000444
- B9J08_000532
- B9J08_000539
- B9J08_002535
- B9J08_004201
- B9J08_004678
- CJI97_000534

Further genes annotated to more specific terms (36):
- B9J08_000204
- B9J08_000206
- B9J08_000317
- B9J08_000666
- B9J08_000962
- B9J08_001608
- B9J08_001653
- B9J08_001943
- B9J08_002010
- B9J08_003310
- B9J08_003396
- B9J08_003469
- B9J08_003473
- B9J08_003555
- B9J08_003570
- B9J08_004277
- B9J08_004337
- B9J08_004554
- B9J08_004604
- B9J08_004731
- B9J08_005095
- B9J08_005219
- CJI97_000207
- CJI97_000209
- CJI97_000959
- CJI97_001286
- CJI97_001657
- CJI97_002205
- CJI97_003250
- CJI97_003628
- CJI97_004340
- CJI97_004720
- CJI97_004848
- CJI97_004897
- CJI97_004898
- CJI97_005301
